# endoderm development

Organism: Xenopus tropicalis
Source: Gene Ontology annotations
Aspect: biological process
Evidence codes: IEA electronic annotation; ISS sequence or structural similarity

The process whose specific outcome is the progression of the endoderm over time, from its formation to the mature structure. The endoderm is the innermost germ layer that develops into the gastrointestinal tract, the lungs and associated tissues.

Genes annotated directly (1):
- sox17a (SRY-box 17 alpha): acts upstream of or within, ISS

Genes annotated directly: acts upstream of or within, IEA (6):
- bix1 (brachyury-inducible homeobox 1, gene 1)
- bix1.2 (brachyury-inducible homeobox 1, gene 2)
- bix1.4 (brachyury-inducible homeobox 1, gene 4)
- bix1.5 (brachyury-inducible homeobox 1, gene 5)
- bix1.6 (brachyury-inducible homeobox 1, gene 6)
- LOC100491743 (homeobox protein Mix.1-like)

Further genes annotated to more specific terms (9):
- col12a1 (collagen, type XII, alpha 1)
- ctr9 (CTR9 homolog, Paf1/RNA polymerase II complex component)
- dusp1 (dual specificity phosphatase 1)
- dusp4 (dual specificity phosphatase 4)
- dusp5 (dual specificity phosphatase 5)
- eomes (eomesodermin)
- insm1 (insulinoma associated 1)
- sox7 (SRY-box 7)
- tcf3 (transcription factor 3)

Identifier: GO:0007492
Parent terms: is a tissue development; is a animal gross anatomical part developmental process
Child terms with annotated genes: endoderm formation (10)
